Bovine respiratory syncytial virus strain 375: curated Gene Ontology annotations
Source: UniProt-GOA
Evidence codes: ISS sequence or structural similarity

extracellular region (cellular component, GO:0005576)
- G (Major surface glycoprotein G): located in, ISS

host cell plasma membrane (cellular component, GO:0020002)
- G: located in, ISS

virion membrane (cellular component, GO:0055036)
- G: located in, ISS
